GO term: peptidoglycan recognition protein signaling pathway
Species: Drosophila melanogaster
Database: Gene Ontology annotations
Description: The series of molecular signals initiated by binding of peptidoglycan to a receptor and ending with regulation of a downstream cellular process. The main outcome of the Imd signaling is the production of antimicrobial peptides.
Identifier: GO:0061057
Synonyms: Imd signaling pathway; Imd signalling pathway
Parent terms: is a pattern recognition receptor signaling pathway; part of defense response to bacterium
Aspect: biological process
Evidence codes: HMP high-throughput mutant phenotype; IDA direct assay; IGI genetic interaction; IMP mutant phenotype

Genes annotated directly (20):
- Jra (Jun-related antigen): involved in, IMP PMID:35255103
- eff (effete): involved in, IMP PMID:20122400; IMP PMID:28377500
- PGRP-LE (Peptidoglycan recognition protein LE): involved in, IMP PMID:12359879; IMP PMID:16767093; IDA PMID:20420686; IMP (occurs in midgut) PMID:22772451; 3 more
- Uev1A (Ubiquitin-conjugating enzyme variant 1A): involved in, IMP PMID:16081424; IMP PMID:19497884; IMP PMID:20122400; IMP PMID:28377500
- ben (bendless): involved in, IMP PMID:16081424; IMP PMID:19497884; IMP PMID:20122400; IMP PMID:28377500
- Tab2 (TAK1-associated binding protein 2): involved in, HMP PMID:16163390; IMP PMID:16163390; IMP PMID:17343912; IMP PMID:19497884
- imd (immune deficiency): involved in, IMP PMID:11269502; IGI with Dredd, Fadd PMID:16081424; HMP PMID:16163390; IMP PMID:17343912; 5 more
- foxo (forkhead box, sub-group O): involved in, IMP PMID:33826881
- kay (kayak): involved in, HMP PMID:16163390; IMP PMID:17343912
- Diap2 (Death-associated inhibitor of apoptosis 2): involved in, HMP PMID:16163390; IMP PMID:16163390; IMP PMID:16894030; IMP PMID:17343912; 5 more
- IKKbeta (I-kappaB kinase beta): involved in, IMP PMID:14519762; IMP PMID:19497884
- bsk (basket): involved in, IMP PMID:14519762; IMP PMID:16763552; IMP PMID:17343912; IMP PMID:33826881
- mir-308 (mir-308 stem loop): involved in, IMP PMID:37358278
- PGRP-LC (Peptidoglycan recognition protein LC): involved in, IGI with imd PMID:11912488; IMP PMID:15142531; HMP PMID:16163390; IMP PMID:16767093; 10 more
- Tak1 (TGF-beta activated kinase 1): involved in, IMP PMID:12431377; IMP PMID:14519762; IGI with Dredd, Fadd PMID:16081424; IGI with Dredd PMID:16763552; 9 more
- Fadd (Fas-associated death domain): involved in, IGI with imd PMID:12433364; IMP PMID:16081424; IMP PMID:19497884; IMP PMID:20122400
- key (kenny): involved in, IMP PMID:11912488; IMP PMID:12431377; IMP PMID:12433364; IMP PMID:17343912; 3 more
- Dredd (Death related ced-3/Nedd2-like caspase): involved in, IMP PMID:11269502; IMP PMID:16081424; IMP PMID:16399077; IGI with Tak1 PMID:16763552; 6 more
- hep (hemipterous): involved in, IMP PMID:12431377; IMP PMID:14519762; IGI with Tak1 PMID:16763552; IMP PMID:17343912
- Rel (Relish): involved in, IMP PMID:11269502; IMP PMID:11400160; IGI with SkpA, slmb PMID:12401167; IMP PMID:12431377; 12 more
